PMC3229113-gmb-34-1-587-suppl1.pdf-8-EGFR EGFR
Homo sapiens, Enrichr library Rummagene kinases

Study: PMC3229113
Set type: gene sets mined from supplementary tables of open-access papers
Resource: https://rummagene.com/

Genes (28):
- FES (FES proto-oncogene, tyrosine kinase)
- JAK3 (Janus kinase 3)
- LMTK3 (lemur tail kinase 3)
- MST1R (macrophage stimulating 1 receptor)
- INSRR (insulin receptor related receptor)
- MUSK (muscle associated receptor tyrosine kinase)
- JAK2 (Janus kinase 2)
- ROR2 (ROR family WNT receptor 2)
- ROR1 (ROR family WNT receptor 1)
- IGF1R (insulin like growth factor 1 receptor)
- MET (MET proto-oncogene, receptor tyrosine kinase)
- LMTK1 (lemur tail kinase 1)
- RYK (receptor like tyrosine kinase)
- FLT3 (fms related receptor tyrosine kinase 3)
- LMTK2 (lemur tail kinase 2)
- FGFR2 (fibroblast growth factor receptor 2)
- FGFR4 (fibroblast growth factor receptor 4)
- KIT (KIT proto-oncogene, receptor tyrosine kinase)
- FGFR3 (fibroblast growth factor receptor 3)
- TYK2 (tyrosine kinase 2)
- INSR (insulin receptor)
- PTK2B (protein tyrosine kinase 2 beta)
- PTK2 (protein tyrosine kinase 2)
- FGFR1 (fibroblast growth factor receptor 1)
- CSF1R (colony stimulating factor 1 receptor)
- FER (FER tyrosine kinase)
- RET (ret proto-oncogene)
- JAK1 (Janus kinase 1)
